V6R
Caenorhabditis elegans, WormBase anatomy annotations

Seam hypodermal cell, postembryonic blast cell

Identifier: WBbt:0004874
Parent terms: is a seam cell; is a V cell

Genes expressed here (22):
- rnt-1 (Runt-related transcription factor rnt-1): WBPaper00026868
- pry-1 (Axin-like protein pry-1): WBPaper00005278
- nhr-168 (Nuclear Hormone Receptor family): WBPaper00005281
- mab-5 (Homeobox protein mab-5): uncertain, WBPaper00001639
- lin-39 (Homeobox protein lin-39): WBPaper00032330
- cdh-3 (Cadherin-3): WBPaper00002636
- ceh-20 (Homeobox protein ceh-20): WBPaper00025016
- ceh-13 (Homeobox protein ceh-13): WBPaper00032330
- egl-18 (Putative transcription factor egl-18): WBPaper00042342
- peb-1 (FLYWCH-type zinc finger-containing protein peb-1): WBPaper00024643
- cki-1 (Cyclin-dependent kinase inhibitor 1): WBPaper00003201
- hbl-1 (C2H2-type domain-containing protein;Hunchback-like protein): WBPaper00003392
- plx-1 (Sema domain-containing protein): WBPaper00005257
- nhr-25 (Nuclear hormone receptor family member nhr-25): WBPaper00004124
- cam-1 (Tyrosine-protein kinase receptor cam-1): WBPaper00003653
- dpy-19 (C-mannosyltransferase dpy-19): WBPaper00004437
- ceh-16 (Homeobox protein engrailed-like ceh-16): WBPaper00024903
- daf-3 (Smad protein daf-3): WBPaper00002915
- scc-1 (Sister chromatid cohesion protein 1): WBPaper00005937
- lin-14 (Protein lin-14): WBPaper00001137; WBPaper00001468
- cye-1 (G1/S-specific cyclin-E): WBPaper00005708
- pal-1 (Homeobox protein pal-1): WBPaper00059061

Genes expressed here: WBPaper00040986 (5):
- dsl-1 (Delta-like protein dsl-1)
- myrf-2 (Myelin regulatory factor homolog 2, N-terminal)
- nhr-23 (Nuclear hormone receptor family member nhr-23)
- rbm-26 (C3H1-type domain-containing protein;RRM domain-containing protein)
- unc-130 (Forkhead box protein unc-130)
